Gene list: Testosterone Propionate
Species: Homo sapiens
Database: Harmonizome dataset CTD Gene-Chemical Interactions
Description: A steroid ester that has formula C22H32O3. (Chemical Entities of Biological Interest Ontology, CHEBI_9466)
Link: http://ctdbase.org/detail.go?type=chem&acc=D043343
Set type: chemical
Association: gene-chemical associations by manual literature curation
Measurement: association by literature curation

Genes (7):
- AR (androgen receptor)
- CAT (catalase)
- ESR1 (estrogen receptor 1)
- FSHB (follicle stimulating hormone subunit beta)
- GSTP1 (glutathione S-transferase pi 1)
- LHB (luteinizing hormone subunit beta)
- REN (renin)
